# ZNF248 (zinc finger protein 248)

Organism: Homo sapiens
Source: ChEA3, ARCHS4 co-expression library
Content: the 300 genes whose expression follows the factor's most closely across public RNA-seq samples

Co-expressed genes (300):
TTC3, MAP2, SLITRK1, TUBA1A, RTN1, MLLT11, AMIGO1, FNBP1L, INA, CLASP2, NREP, CRMP1, RUFY3, TAGLN3, BRWD1, NBEA, NOVA1, MAP1B, MAPK10, UBE3A, ZC2HC1A, CSRNP3, MYT1L, NMNAT2, MARCHF6,
SOX11, RUNX1T1, GLRB, ATAT1, FUT9, MAGI2, KALRN, GNG2, NCAM1, GSTA4, KIAA0408, FZD3, GDAP1L1, TUBB2B, REEP1, MAGED4B, PNMA8A, NRXN3, PAK3, PKIA, DPYSL5, ST8SIA2, GPM6A, PNMA2, ANK2,
TMEM35A, STMN4, ELAVL2, CTNNA2, ARHGEF9, TRIM2, CEP170, KBTBD6, PREPL, FXYD6, PPFIA2, GRIA1, RBFOX2, BLCAP, STXBP1, UCHL1, SLC16A14, TERF2IP, DCP1A, KIF5C, ELAVL4, SSBP2, ENO2, FOXG1, STMN1,
MAGED4, RAB3C, STMN2, KIDINS220, GDAP1, BEX4, ACTL6B, GRIA4, MAP6, ABI2, DLG2, RUFY2, KIF3A, WSB1, SEPTIN3, ZNF300, APC, TMOD2, STOX2, TCAF1, POU3F3, TRPM6, HSDL1, PTPRD, GNG3,
BEX1, GARNL3, GAD1, AKAP9, USP11, SRGAP2B, FRRS1L, TAS2R8, PFN2, WDR1, SCN3B, CACNA1E, PAK5, RTN3, SNAP91, NOL4, SCN2A, CDK5R1, PGAP1, PIAS2, CADM1, LRRC7, TUBB3, KIF3C, PCLO,
PTPRO, VDAC3, CELF4, HSD11B1L, TULP4, NDRG4, PHYHIPL, PGM2L1, ZNF292, CNKSR2, NAP1L3, TCF4, PJA2, SERINC1, ATCAY, SLC35A5, LRRC49, RIMS1, SYT11, WDR17, ANK3, ADGRB3, SGIP1, EPHA6, GRIN2B,
HECW1, CXXC4, KIF1B, LSAMP, NAP1L2, KIFAP3, AADACL2, SVOP, WASF1, PPP1R9A, MORN4, BEX2, KIF21A, ERC2, ZKSCAN1, FEZ1, ZNF91, MARCKS, S100A11, GRIA3, NRCAM, MYEF2, CADM2, MATCAP1, CLIP3,
CHL1, AKAP6, ANKRD46, ARHGAP21, SOX4, CELF5, TCEAL2, MSANTD3-TMEFF1, VSTM2A, APBB1, ZNF708, ZNF536, KRABD2, TCEAL7, PFN1, SCN8A, MAPT, ANKRD36, TRBV24OR9-2, SCN3A, GMFB, PPP2R2B, NUDT3, CHRNB2, TMEM169,
DPYSL4, DNAJC18, PIK3R3, JPT1, GPRASP3, NSG2, ATP8A2, PCDH9, ANKS1B, LY6H, GPRASP2, CD200, CLVS2, SLC4A10, SZRD1, MSANTD4, PLCB1, NME7, EPHA5, ADD2, SLC32A1, DPYSL2, ATP6V1G2, ZNF25, KYAT1,
NGRN, UNC80, PMS2P6, PDE1A, NDN, FAM110B, NDFIP1, RBM5, MICU3, DLGAP1, CAPZB, KLC1, KAT6B, NAP1L5, DLX5, FMN2, TMEM59L, MTMR7, DZIP3, RAB3A, NAPB, SYT14, DOCK3, ZFHX4, CCDC88A,
BAZ2B, HDAC2, ISLR2, YWHAQ, STXBP5L, RBFOX1, ZFP90, ELAC1, RASAL2, GAP43, ARID4A, ELAVL3, ROBO2, TUBB2A, PSD3, PCDHB2, TLN1, MAPK8, SV2A, RBSN, NINL, CELF3, TMSB15A, TRIM36, FAM13C,
NEXMIF, TAOK1, NRXN1, DISP2, REEP2, RALGPS1, ATL1, KCNC2, SEMA6D, ANAPC4, ATF2, NXPH1, LUC7L, TTC9B, ADGRL3, ICA1L, TCEAL5, ASXL3, AMPH, TAGLN2, MSN, OAZ1, IFT81, MAB21L3, ST8SIA3
